Organism: Rattus norvegicus
Source: Gene Ontology annotations
Aspect: molecular function
Evidence codes: ISO sequence orthology

Genes annotated directly (1):
- Ep300 (EP300 lysine acetyltransferase): enables, ISO

GO term: histone butyryltransferase activity
Catalysis of the reaction: butyryl-CoA + histone = CoA + butyryl-histone.
Identifier: GO:0140069
Parent terms: is a peptide butyryltransferase activity; is a histone modifying activity
